# 18032706-SuppTable3

Organism: Homo sapiens
Source: Harmonizome dataset GeneSigDB Published Gene Signatures
Set type: PubMedID
Association: gene-PubMedID associations by PubMedID of publication reporting gene signature
Measurement: association by data aggregation

Genes (404):
ACAT2, ACTN1, ADA, ADCYAP1R1, ADRB2, ADSS1, AGO4, AKT2, ALDH2, AMMECR1, ANK3, ANKRA2, ANKRD44, ANKS6, ANXA2P3, APBA2, APC2, APOA5, APOBEC3B, APOC1, APOC2, APOLD1, ARHGEF9, ASCL1, ASGR1,
ASH1L, ATAD3B, ATF3, ATP2A3, ATP6V0A1, ATP6V1E2, ATP9A, ATRNL1, B3GALT4, BACC1, BAMBI, BCCIP, BLVRB, BOC, C5, C8orf44, C9orf43, C9orf50, CA5A, CAB39L, CACNA2D4, CADPS, CALCOCO2, CARF, CBFA2T3,
CBX7, CCDC102A, CCDC86, CCNB1IP1, CCNB3, CCNG1, CCT2, CD177, CD44, CD48, CD55, CD99L2, CDKN1B, CDSN, CEBPE, CEBPZ, CENPH, CHD1, CHGB, CHI3L2, CHPT1, CLYBL, CMTM4, COL9A3, COPG2,
COPZ2, CORO2A, CPNE5, CSRP2, CTH, CTNNBIP1, CTSH, CYP24A1, CYSLTR1, DAZ2, DBN1, DDIT3, DDIT4, DENND4C, DHCR7, DHX37, DHX57, DISP2, DLC1, DLEU2, DNAH7, DNAI2, DNAJA1, DNTTIP2, DUSP16,
DUSP22, EDA, EFHB, EIF2AK2, EIF4EBP1, ELOA, EME2, EMILIN2, EMP1, ERF, ETHE1, FADS1, FADS2, FAM111B, FAM3B, FAM41C, FAS, FBXL14, FBXL16, FBXO15, FHOD3, FJX1, FKBP1B, FLNA, FMO1,
FOXA1, FOXD4, FSTL3, FXR2, FZD2, GAA, GAB1, GABARAPL3, GALNT16, GAS2L2, GAS5, GDAP1, GDAP1L1, GEMIN5, GFM1, GKAP1, GLCE, GNAZ, GPATCH2L, GPR39, GRK1, GSDME, GSTZ1, GUCA2B, GYPC,
H2AC16, H2AC4, HACE1, HBP1, HEBP1, HESX1, HHAT, HIGD1B, HOMER3, HOXA4, HSD17B8, HSP90AA1, HSPA1A, HSPA8, IFITM1, IFRD1, IGBP1, IL17RC, IL1RN, IL21R, IL3RA, IL4I1, IL6, IL7R, INHBE,
ISG20, ITGAM, JAKMIP1, KCNT1, KLF2, KLHL24, KMO, KRT35, LCORL, LETMD1, LMCD1, LMO2, LRATD2, LRIG3, LRRC23, LSS, LTC4S, LUC7L, LYPLA2, MAPKAPK5-AS1, MAT2A, MDH1B, METRN, MFAP1, MFAP3,
MGLL, MIER3, MIGA2, MND1, MOBP, MOCOS, MON1A, MPST, MRPS17, MRPS31, MS4A1, MT1F, MT2A, MX1, MYBBP1A, MYL5, NCDN, NECTIN1, NELL1, NFIL3, NHLH2, NINJ1, NMRK1, NOL11, NOTCH2,
NPC2, NPTX1, NRL, NT5M, NUDT14, NUP62CL, OARD1, ODAD4, OPLAH, OPTN, OR10H3, OR2A25, OR51D1, OSGEPL1, PAOX, PCBP4, PCK2, PDE6B, PDE9A, PFN4, PGGT1B, PHACTR1, PHF23, PICK1, PLCXD3,
PLEK, PLGRKT, PLXND1, PNOC, POLR1G, POLR2F, POLR3H, PPM1M, PRMT2IP, PRODH, PRXL2A, PSG11, PTPDC1, PTPRH, QPRT, RAB33A, RAB37, RALGPS1, RASA2, RASD1, RBKS, RBM19, RCBTB2, RCE1, RDM1,
RECK, REEP2, RELB, RFX3, RGMA, RGS1, RIMS3, RPS6KA2, RRS1, RSPH14, RYK, SAA2, SAFB, SAFB2, SCARNA17, SDHAF4, SEL1L, SEMA4C, SERAC1, SERPIND1, SERPINE1, SFXN3, SH2D5, SHANK1, SHH,
SIN3B, SLC22A11, SLC22A15, SLC25A35, SLC27A5, SLC38A2, SLC39A11, SLC39A9, SLC43A1, SLC45A3, SLC52A1, SLC52A3, SLC66A3, SLC67A1, SLC7A11, SMCO4, SNAPC4, SNHG32, SPA17, SPACA1, SPATA12, SPI1, SPINK2, SPRN, SPRY3,
SPTBN4, ST3GAL5, ST3GAL6, STC2, STMN4, STS, SUB1, SYNCRIP, SYT9, SYTL1, TATDN3, TBC1D21, TBX19, TCEA2, TCF7, TCL1B, TCP11L1, TDG, TDRKH, TEKT2, TENT4B, TESMIN, TEX10, TFRC, THAP9,
TIFA, TIGD7, TIMD4, TLR1, TLR10, TLR3, TM6SF1, TMEM134, TMEM143, TMEM154, TMEM252, TMEM53, TMEM74B, TMEM87B, TNFAIP2, TOE1, TOMM40, TPK1, TPST1, TRAPPC6A, TRAPPC6B, TRIB3, TSC22D3, TST, TTC32,
TTTY3, TUBB2B, TXNIP, U2AF2, UTP14A, UTP15, UTP20, VLDLR, VWF, WARS1, WFS1, WIPI1, WNK4, YPEL5, ZBTB20, ZBTB9, ZC3H6, ZFAND1, ZFP90, ZNF121, ZNF25, ZNF254, ZNF273, ZNF277, ZNF37A,
ZNF425, ZNF438, ZNF682, ZNF70

Study: PMID:18032706
Link: http://genesigdb.org/genesigdb/signaturedetail.jsp?signatureId=18032706-SuppTable3
